# Zinc efflux and compartmentalization by the SLC30 family

Organism: Rattus norvegicus
Source: Reactome, Enrichment Map gene sets
Note: members projected from human orthologs

Genes (3):
Slc30a8 Slc30a1 Slc30a5

Identifier: R-RNO-435368.1
